Organism: Homo sapiens
Source: Harmonizome dataset GO Molecular Function Annotations 2015
Set type: molecular function

Genes (8):
THY1 MPPE1 DPEP1 GPAA1 PIGU VNN1 CEACAM5 PIGK

Set: gpi anchor binding
Interacting selectively and non-covalently with any glycosylphosphatidylinositol anchor. GPI anchors serve to attach membrane proteins to the lipid bilayer of cell membranes. (Gene Ontology, GO_0034235)
Link: http://amigo.geneontology.org/amigo/term/GO:0034235
